chronic mucocutaneous candidiasis
Homo sapiens, Alliance of Genome Resources disease annotations

A candidiasis that refers to a heterogeneous group of disorders characterized by recurrent or persistent superficial fungal infections located in skin, located in mucous membrane, or located in nail due to T-cell defects, has-agent Candida species and has symptom scaling of skin lesions, has symptom thickening of nails, has symptom swollen periungal tissue, and has symptom scarring of the scalp.

Identifier: DOID:2058
Synonyms: chronic mucocutaneous candidiases
Parent terms: is a candidiasis; is a dermatomycosis; is a nail disease
Child terms with annotated genes: immunodeficiency 31C (1); immunodeficiency 51 (1)
Evidence codes: IAGP association of genotype and phenotype

Associated genes (1):
- MAPK8 (mitogen-activated protein kinase 8): implicated, IAGP PMID:31784499

Associated genes: implicated, IAGP (4):
CLEC7A IL17F IL17RC TRAF3IP2

Further genes annotated to more specific terms (2):
IL17RA, STAT1
